Gene list: positive regulation of mRNA splicing, via spliceosome (GO:0048026)
Species: Danio rerio
Database: FishEnrichr library GO Biological Process 2018
Set type: genes annotated to a Gene Ontology biological process

Genes (10):
dazap1, celf3a, tra2a, sf3b4, cirbpb, dhx37, tra2b, celf4, rbmx, cirbpa
